Organism: Homo sapiens
Source: Probes & Drugs

Targets (4):
- HSD17B10 (hydroxysteroid 17-beta dehydrogenase 10): biochemical pActivity 4.5
- GAA (alpha glucosidase): biochemical pActivity 4.9
- RORC (RAR related orphan receptor C): biochemical pActivity 6.05
- ALDH1A1 (aldehyde dehydrogenase 1 family member A1): biochemical pActivity 4.65

Compound: WAY-331207
